# B.alapaad

Organism: Caenorhabditis elegans
Source: Alliance of Genome Resources curated wild-type expression

Cell of male proctodeum, post-embryonic pedigree B.alapaad.

Genes expressed here (1):
- lin-29 (C2H2-type domain-containing protein;Zinc finger transcription factor lin-29): (Nematoda Life Stage, immunohistochemistry) PMID:9986728

Identifier: WBbt:0004835
Parent terms: is a proctodeal cell
